GO term: regulation of cell cycle process
Species: Homo sapiens
Database: Gene Ontology annotations
Description: Any process that modulates a cellular process that is involved in the progression of biochemical and morphological phases and events that occur in a cell during successive cell replication or nuclear replication events.
Identifier: GO:0010564
Parent terms: is a regulation of cell cycle
Regulates: regulates cell cycle process
Child terms with annotated genes: regulation of sister chromatid cohesion (19); regulation of mitotic nuclear division (120); regulation of reciprocal meiotic recombination (3); negative regulation of cell cycle process (275); regulation of centriole-centriole cohesion (3); regulation of telomere maintenance via semi-conservative replication (2); regulation of cytokinesis (95); regulation of DNA endoreduplication (3); regulation of spindle elongation (1); regulation of cytokinetic process (7); regulation of nuclear cell cycle DNA replication (12); regulation of meiotic nuclear division (21); regulation of mitotic centrosome separation (8); regulation of centrosome cycle (59); regulation of chromosome segregation (139); regulation of attachment of spindle microtubules to kinetochore (23); regulation of G0 to G1 transition (36); positive regulation of cell cycle process (248); regulation of synaptonemal complex assembly (1); regulation of spindle organization (48); regulation of cell cycle phase transition (454); regulation of meiotic DNA double-strand break formation (1); regulation of mitotic chromosome condensation (2); regulation of G1 to G0 transition (4); regulation of meiotic cell cycle process involved in oocyte maturation (1); regulation of centriole elongation (9); regulation of replicative senescence (1); regulation of mitotic nuclear envelope disassembly (1)
Aspect: biological process
Further genes annotated only to more specific terms: 702
Evidence codes: IBA biological aspect of ancestor; IDA direct assay; IEA electronic annotation; IMP mutant phenotype; NAS non-traceable author statement

Genes annotated directly (21):
- SND1 (staphylococcal nuclease and tudor domain containing 1): involved in, IMP PMID:28546213
- DCUN1D3 (defective in cullin neddylation 1 domain containing 3): involved in, IMP PMID:27542266
- BTRC (beta-transducin repeat containing E3 ubiquitin protein ligase): involved in, NAS PMID:34445249
- RPRD1B (regulation of nuclear pre-mRNA domain containing 1B): involved in, IDA PMID:22264791
- INSM1 (INSM transcriptional repressor 1): involved in, IBA
- CCNF (cyclin F): involved in, NAS PMID:31424118
- RBX1 (ring-box 1): involved in, NAS PMID:31424118; NAS PMID:34445249; NAS PMID:35414786
- HMGA2 (high mobility group AT-hook 2): involved in, IDA PMID:14645522
- INSM2 (INSM transcriptional repressor 2): involved in, IBA
- ANKK1 (ankyrin repeat and kinase domain containing 1): acts upstream of or within, IDA PMID:27166167 | involved in, IBA
- CUL1 (cullin 1): involved in, NAS PMID:31424118; NAS PMID:34445249; NAS PMID:35414786
- USP51 (ubiquitin specific peptidase 51): involved in, IMP PMID:27083998
- E4F1 (E4F transcription factor 1): involved in, IDA PMID:14645522; IEA
- BIN1 (bridging integrator 1): involved in, IDA PMID:8782822
- MYC (MYC proto-oncogene, bHLH transcription factor): involved in, IDA PMID:8782822
- SOX9 (SRY-box transcription factor 9): involved in, IMP PMID:12420222
- SKP1 (S-phase kinase associated protein 1): involved in, NAS PMID:31424118; NAS PMID:34445249; NAS PMID:35414786
- SFRP1 (secreted frizzled related protein 1): involved in, IMP PMID:9724099
- FBXW2 (F-box and WD repeat domain containing 2): involved in, NAS PMID:35414786
- USP44 (ubiquitin specific peptidase 44): involved in, IBA
- TXLNG (taxilin gamma): involved in, IMP PMID:18068885

Genes annotated directly: involved in, IEA (9):
PLK2 PKD1 PLK4 PLK5 WAPL FBXW5 PLK1 PLK3 ATRX

Complexes and other annotated entities (4):
- c-MYC-BIN1 complex: involved in, IDA PMID:8782822
- SCF E3 ubiquitin ligase complex, BTRC variant: involved in, NAS PMID:34445249
- SCF E3 ubiquitin ligase complex, CCNF variant: involved in, NAS PMID:31424118
- SCF E3 ubiquitin ligase complex, FBXW2 variant: involved in, NAS PMID:35414786
